protein autoprocessing
Nakaseomyces glabratus CBS 138, Gene Ontology annotations

Processing which a protein carries out itself. This involves actions such as the autolytic removal of residues to generate the mature form of the protein.

Identifier: GO:0016540
Parent terms: is a protein processing
Aspect: biological process
Evidence codes: IEA electronic annotation

Genes annotated directly (1):
- KEX2 (kexin KEX2): acts upstream of or within, IEA
